Organism: Homo sapiens
Source: Alliance of Genome Resources disease annotations
Evidence codes: IAGP association of genotype and phenotype; IEA electronic annotation

Associated genes (1):
- ACBD5 (acyl-CoA binding domain containing 5): implicated via orthology, IEA based on Acbd5 (Mmu) | implicated, IAGP

Disease: retinal dystrophy with leukodystrophy
A peroxisomal disease that is characterized by a peroxisomal enzyme deficiency caused by impaired very long chain fatty acid (VLCFA) metabolism and that has material basis in homozygous mutation in the ACBD5 gene on chromosome 10p12.
Identifier: DOID:0080946
Synonyms: ACBD5 deficiency; RDLKD
Parent terms: is a autosomal recessive disease; is a leukodystrophy; is a retinal disease; is a peroxisomal disease
